Cell type: Cancer stem cell, Undefined
Species: Mus musculus
Database: CellMarker 2.0
Papers: [Biological behaviors of lung cancer stem-like cells from human large-cell lung cancer cell line H460]. Nan fang yi ke da xue xue bao = Journal of Southern Medical University 2014 (PMID 24752086) | Zika Virus Targets Glioblastoma Stem Cells through a SOX2-Integrin α v β 5 Axis. Cell stem cell 2020 (PMID 31956038)
Tissue: Undefined
Condition: normal

Marker genes (4):
- Nanog (Nanog homeobox): experiment (PMID 24752086)
- Sox2 (SRY (sex determining region Y)-box 2): experiment (PMID 24752086)
- Pou5f1 (POU domain, class 5, transcription factor 1): reported as Oct4; experiment (PMID 24752086)
- αvβ5: experiment (PMID 31956038)
